GO term: non-replicative DNA transposition
Species: Macaca mulatta
Database: Gene Ontology annotations
Description: Process by which a transposable element is excised from the donor site and integrated at the target site without replication of the element. Also referred to as cut-and-paste transposition.
Identifier: GO:0098038
Synonyms: cut-and-paste transposition; non-replicative transposition, DNA-mediated
Parent terms: is a DNA transposition
Aspect: biological process
Evidence codes: IBA biological aspect of ancestor; IEA electronic annotation

Genes annotated directly (1):
- PGBD5 (piggyBac transposable element derived 5): involved in, IBA; IEA
